Organism: Saccharomyces cerevisiae S288C
Source: Gene Ontology annotations
Aspect: biological process
Evidence codes: IDA direct assay; IEA electronic annotation; IMP mutant phenotype

Genes annotated directly (2):
- URA1 (dihydroorotate dehydrogenase): involved in, IEA
- URA3 (orotidine-5'-phosphate decarboxylase): involved in, IDA PMID:2061334; IMP PMID:4550660; IMP PMID:5651325

Further genes annotated to more specific terms (8):
- URK1 (uridine kinase URK1)
- URA10 (orotate phosphoribosyltransferase URA10)
- URA2 (bifunctional carbamoylphosphate synthetase/aspartate transcarbamylase)
- DAS2 (putative uridine kinase DAS2)
- FCY1 (cytosine deaminase)
- URA4 (dihydroorotase)
- URA5 (orotate phosphoribosyltransferase URA5)
- FUR1 (uracil phosphoribosyltransferase)

GO term: UMP biosynthetic process
The chemical reactions and pathways resulting in the formation of UMP, uridine monophosphate.
Identifier: GO:0006222
Synonyms: UMP anabolism; UMP biosynthesis; UMP formation; UMP synthesis
Parent terms: is a pyrimidine ribonucleoside monophosphate biosynthetic process; is a pyrimidine ribonucleotide biosynthetic process; is a UMP metabolic process
Child terms with annotated genes: 'de novo' UMP biosynthetic process (6); UMP salvage (4)
